KRTAP10-11 (Homo sapiens): relations recorded in curated interaction databases

KRTAP10-11 interacts with ADAMTSL4 (IntAct/BioGRID) [PMID 25416956]; ANKS1A (BioGRID) [PMID 32296183]; C22orf39 (IntAct/BioGRID) [PMID 32296183]; CAMK2B (IntAct/BioGRID) [PMID 25416956]; CATSPER1 (IntAct/BioGRID) [PMID 25416956, 32296183]; CREB5 (IntAct/BioGRID) [PMID 25416956, 32296183]; CYSRT1 (IntAct/BioGRID) [PMID 32296183]; FAM76B (IntAct/BioGRID) [PMID 25416956, 32296183]; FBXO34 (IntAct/BioGRID) [PMID 32296183]; GLRX3 (IntAct/BioGRID) [PMID 25416956]; HOXA1 (IntAct/BioGRID) [PMID 25416956, 32296183]; KRTAP1-1 (IntAct/BioGRID) [PMID 32296183]; KRTAP1-3 (IntAct/BioGRID) [PMID 32296183]; KRTAP10-8 (IntAct/BioGRID) [PMID 32296183]; KRTAP13-3 (IntAct/BioGRID) [PMID 32296183]; KRTAP4-2 (IntAct/BioGRID) [PMID 25416956]; KRTAP5-9 (IntAct/BioGRID) [PMID 25416956, 32296183]; KRTAP9-2 (IntAct/BioGRID) [PMID 25416956, 32296183]; KRTAP9-3 (IntAct/BioGRID) [PMID 32296183]; LCE1B (IntAct/BioGRID) [PMID 32296183]; LCE1D (IntAct/BioGRID) [PMID 32296183]; LCE1E (IntAct/BioGRID) [PMID 32296183]; LCE3B (IntAct/BioGRID) [PMID 32296183]; LCE3C (IntAct/BioGRID) [PMID 32296183]; MEOX2 (IntAct/BioGRID) [PMID 25416956, 32296183].
KRTAP10-11 interacts with MOBP (IntAct/BioGRID) [PMID 32296183]; NOTCH2NLA (IntAct/BioGRID) [PMID 25416956]; OTX1 (IntAct/BioGRID) [PMID 25416956, 32296183]; PLSCR1 (IntAct/BioGRID) [PMID 25416956]; POU4F2 (IntAct/BioGRID) [PMID 32296183]; PRKAB2 (IntAct/BioGRID) [PMID 32296183]; PRKAG1 (IntAct/BioGRID) [PMID 32296183]; SMCP (IntAct/BioGRID) [PMID 32296183]; SPATA3 (BioGRID) [PMID 32296183]; SPRY1 (IntAct/BioGRID) [PMID 32296183]; SPRY2 (IntAct/BioGRID) [PMID 25416956]; TLE5 (IntAct/BioGRID) [PMID 32296183]; ZNF587 (IntAct/BioGRID) [PMID 32296183].